motor neuron axon guidance
Canis lupus familiaris, Gene Ontology annotations

The process in which the migration of an axon growth cone of a motor neuron is directed to a specific target site in response to a combination of attractive and repulsive cues.

Identifier: GO:0008045
Synonyms: motoneuron axon guidance; motor axon guidance; motor axon pathfinding
Parent terms: is a axon guidance
Child terms with annotated genes: branchiomotor neuron axon guidance (3)
Aspect: biological process
Evidence codes: IBA biological aspect of ancestor; IEA electronic annotation

Genes annotated directly (2):
- CHN1 (chimerin 1): involved in, IBA
- RAC1 (Rac family small GTPase 1): involved in, IBA

Genes annotated directly: involved in, IBA; IEA (5):
ARK2C, NTN1, NTN3, NTN5, SEMA3A

Genes annotated directly: involved in, IEA (4):
EPHA4, LHX1, PLXNA4, SLIT1

Further genes annotated to more specific terms (2):
- PLXNA3 (plexin A3)
- SEMA3F (semaphorin 3F)
